# Regulation of cytoplasmic and nuclear SMAD2 3 signaling

Organism: Mus musculus
Source: NCI-Nature Pathway Interaction Database, Enrichment Map gene sets
Note: members projected from human orthologs

Genes (15):
Nup153, Tgfbrap1, Ctdsp1, Ube2i, Ctdspl, Mapk3, Smad3, Map3k1, Smad4, Mapk1, Pias4, Nup214, Ppm1a, Kpnb1, Smad2
